microRNA set: FNDC3A
Species: Homo sapiens
Database: miEAA, miRTarBase mature

microRNAs (51):
- hsa-miR-4711-5p
- hsa-miR-4494
- hsa-let-7g-3p
- hsa-miR-613
- hsa-let-7a-2-3p
- hsa-miR-1305
- hsa-miR-3616-5p
- hsa-miR-498-5p
- hsa-miR-4458
- hsa-let-7f-5p
- hsa-miR-7850-5p
- hsa-let-7a-5p
- hsa-miR-302c-5p
- hsa-miR-6505-5p
- hsa-miR-19b-3p
- hsa-let-7d-5p
- hsa-miR-323a-3p
- hsa-miR-573
- hsa-miR-27a-3p
- hsa-miR-206
- hsa-miR-543
- hsa-miR-101-3p
- hsa-miR-98-5p
- hsa-miR-551b-5p
- hsa-let-7g-5p
- hsa-let-7b-5p
- hsa-let-7e-5p
- hsa-miR-142-3p
- hsa-miR-129-5p
- hsa-miR-4500
- hsa-miR-302d-5p
- hsa-miR-877-3p
- hsa-miR-144-3p
- hsa-miR-561-3p
- hsa-miR-4670-3p
- hsa-miR-3143
- hsa-let-7i-5p
- hsa-miR-544a
- hsa-miR-513a-5p
- hsa-miR-302b-5p
- hsa-let-7c-5p
- hsa-miR-202-3p
- hsa-miR-3160-5p
- hsa-miR-1303
- hsa-miR-1-3p
- hsa-miR-27b-3p
- hsa-miR-499b-5p
- hsa-miR-646
- hsa-miR-4635
- hsa-miR-4668-3p
- hsa-miR-19a-3p
